amino acid transmembrane transport (GO:0003333)
Caenorhabditis elegans, WormEnrichr library GO Biological Process AutoRIF

Set type: genes linked to the term through PubMed papers that mention both

Genes (64):
chup-1 unc-64 deg-3 cha-1 sqv-3 xbp-1 sol-1 unc-18 snb-1 atg-2 catp-6 oct-2 aat-6 rme-1 unc-101 casy-1 jamp-1 unc-47 nstp-10 lin-26 pept-3 glr-2 oct-1 sup-1 sng-1
ina-1 ced-8 pept-1 mec-4 unc-84 let-23 rab-5 sqv-1 ncr-1 vab-3 rab-10 daf-36 amt-4 oat-1 sqv-7 ric-3 nrfl-1 catp-7 cil-7 mgl-3 tmd-2 catp-5 aat-1 dat-1 slo-2
sec-61.G kvs-4 glr-1 ced-9 ykt-6 pept-2 lmp-1 che-14 des-2 sad-1 glr-5 ced-3 lin-10 egl-17
